Relations of Homo sapiens ABRA in curated interaction databases, through Pathway Commons

ABRA interacts with ABLIM1 (BioGRID) [PMID 17194709]; ABLIM2 (BioGRID) [PMID 17194709]; ABLIM3 (BioGRID) [PMID 17194709]; ACTA1 (BioGRID) [PMID 17194709]; ACTA2 (BioGRID) [PMID 33961781]; ACTB (BioGRID/HPRD) [PMID 11983702, 33961781]; ACTBL2 (BioGRID) [PMID 33961781]; ACTC1 (BioGRID/HPRD) [PMID 11983702, 33961781]; ACTR10 (BioGRID) [PMID 33961781]; ADD2 (BioGRID) [PMID 33961781]; BTRC (BioGRID) [PMID 33961781]; CAPZA2 (BioGRID) [PMID 33961781]; CAPZB (BioGRID) [PMID 33961781]; CORO6 (BioGRID) [PMID 33961781]; DCTN4 (BioGRID) [PMID 33961781]; DCTN6 (BioGRID) [PMID 33961781]; FBXO34 (BioGRID) [PMID 33961781]; FBXW11 (BioGRID) [PMID 33961781]; FLII (BioGRID) [PMID 33961781]; GSN (BioGRID) [PMID 33961781]; LIMA1 (BioGRID) [PMID 33961781]; LIMCH1 (BioGRID) [PMID 33961781]; LRRFIP1 (BioGRID) [PMID 33961781]; LRRFIP2 (BioGRID) [PMID 33961781]; MYC (IntAct) [PMID 21150319].
ABRA interacts with MYO1B (BioGRID) [PMID 33961781]; MYO1D (BioGRID) [PMID 33961781]; PLEKHG3 (BioGRID) [PMID 33961781]; POTEI (BioGRID) [PMID 33961781]; PPP1R18 (IntAct/BioGRID) [PMID 32296183]; SPTBN2 (BioGRID) [PMID 33961781]; SVIL (BioGRID) [PMID 33961781]; TMOD1 (BioGRID) [PMID 33961781]; TMOD2 (BioGRID) [PMID 33961781]; TMOD3 (BioGRID) [PMID 33961781]; TRAPPC2 (IntAct/BioGRID) [PMID 23414517]; TRAPPC2B (BioGRID) [PMID 23414517].